microRNA set: GO0030877 beta catenin destruction complex
Species: Homo sapiens
Database: miEAA, miRWalk GO mature

microRNAs (27):
hsa-miR-149-5p, hsa-miR-92a-3p, hsa-miR-26a-5p, hsa-miR-769-3p, hsa-miR-155-5p, hsa-miR-320a-3p, hsa-miR-135b-5p, hsa-let-7c-5p, hsa-let-7b-5p, hsa-miR-484, hsa-miR-27a-3p, hsa-miR-135a-5p, hsa-miR-335-5p, hsa-miR-21-5p, hsa-miR-744-5p, hsa-miR-505-5p, hsa-miR-210-3p, hsa-miR-106b-5p, hsa-miR-124-3p, hsa-miR-425-5p, hsa-miR-877-3p, hsa-miR-424-5p, hsa-miR-320c, hsa-miR-215-5p, hsa-miR-148a-3p,
hsa-miR-192-5p, hsa-miR-186-5p
